Organism: Homo sapiens
Source: Probes & Drugs

Targets (107):
- FLT3 (fms related receptor tyrosine kinase 3): biochemical pActivity 6.64
- SLK (STE20 like kinase): biochemical pActivity 5.48
- PRKD1 (protein kinase D1): biochemical pActivity 7.35
- PKN2 (protein kinase N2): biochemical pActivity 6.44
- MAP2K1 (mitogen-activated protein kinase kinase 1): biochemical pActivity 5.76
- MARK4 (microtubule affinity regulating kinase 4): biochemical pActivity 7.55
- STK10 (serine/threonine kinase 10): biochemical pActivity 6.32
- LATS1 (large tumor suppressor kinase 1): biochemical pActivity 7.17
- AURKB (aurora kinase B): biochemical pActivity 6.45
- MYLK (myosin light chain kinase): biochemical pActivity 7.68
- PRKD2 (protein kinase D2): biochemical pActivity 7.52
- MARK3 (microtubule affinity regulating kinase 3): biochemical pActivity 6.42
- MAP3K6 (mitogen-activated protein kinase kinase kinase 6): biochemical pActivity 6.47
- PRKCI (protein kinase C iota): biochemical pActivity 7.35
- PRKAA1 (protein kinase AMP-activated catalytic subunit alpha 1): biochemical pActivity 6.34
- CLK2 (CDC like kinase 2): biochemical pActivity 5.42
- MAP2K6 (mitogen-activated protein kinase kinase 6): biochemical pActivity 7.06
- TNIK (TRAF2 and NCK interacting kinase): biochemical pActivity 8.0
- SIK2 (salt inducible kinase 2): biochemical pActivity 7.24
- TNK2 (tyrosine kinase non receptor 2): biochemical pActivity 5.76
- IRAK4 (interleukin 1 receptor associated kinase 4): biochemical pActivity 8.05
- RPS6KA4 (ribosomal protein S6 kinase A4): biochemical pActivity 6.37
- TBK1 (TANK binding kinase 1): biochemical pActivity 5.94
- PTK2B (protein tyrosine kinase 2 beta): biochemical pActivity 5.87
- PHKA1 (phosphorylase kinase regulatory subunit alpha 1): biochemical pActivity 8.77
- PRKCE (protein kinase C epsilon): biochemical pActivity 7.35
- MAPK15 (mitogen-activated protein kinase 15): biochemical pActivity 6.78
- PHKG2 (phosphorylase kinase catalytic subunit gamma 2): biochemical pActivity 8.77
- RPS6KA6 (ribosomal protein S6 kinase A6): biochemical pActivity 5.66
- RPS6KA3 (ribosomal protein S6 kinase A3): biochemical pActivity 5.52
- SYK (spleen associated tyrosine kinase): biochemical pActivity 6.26
- PDGFRB (platelet derived growth factor receptor beta): biochemical pActivity 6.0
- CLK1 (CDC like kinase 1): biochemical pActivity 8.0
- PKN1 (protein kinase N1): biochemical pActivity 6.58
- PRKCA (protein kinase C alpha): biochemical pActivity 7.35
- SIK3 (SIK family kinase 3): biochemical pActivity 5.39
- KDR (kinase insert domain receptor): biochemical pActivity 7.37
- PRKCB (protein kinase C beta): biochemical pActivity 7.35
- PRKCD (protein kinase C delta): biochemical pActivity 7.35
- RPS6KA1 (ribosomal protein S6 kinase A1): biochemical pActivity 5.52
- STK4 (serine/threonine kinase 4): biochemical pActivity 7.54
- TAOK1 (TAO kinase 1): biochemical pActivity 4.73
- CAMK2G (calcium/calmodulin dependent protein kinase II gamma): biochemical pActivity 6.76
- PRKD3 (protein kinase D3): biochemical pActivity 7.35
- TNK1 (tyrosine kinase non receptor 1): biochemical pActivity 6.54
- MELK (maternal embryonic leucine zipper kinase): biochemical pActivity 7.08
- ERN1 (endoplasmic reticulum to nucleus signaling 1): biochemical pActivity 7.72
- MAP4K5 (mitogen-activated protein kinase kinase kinase kinase 5): biochemical pActivity 6.71
- NQO2 (N-ribosyldihydronicotinamide:quinone dehydrogenase 2): biochemical pActivity 5.39
- FER (FER tyrosine kinase): biochemical pActivity 6.34
- MAP4K1 (mitogen-activated protein kinase kinase kinase kinase 1): biochemical pActivity 6.34
- PHKB (phosphorylase kinase regulatory subunit beta): biochemical pActivity 8.77
- MAP2K5 (mitogen-activated protein kinase kinase 5): biochemical pActivity 5.69
- CAMK2D (calcium/calmodulin dependent protein kinase II delta): biochemical pActivity 6.72
- MAP4K2 (mitogen-activated protein kinase kinase kinase kinase 2): biochemical pActivity 6.88
- NTRK1 (neurotrophic receptor tyrosine kinase 1): biochemical pActivity 7.89
- MYLK3 (myosin light chain kinase 3): biochemical pActivity 7.01
- IKBKE (inhibitor of nuclear factor kappa B kinase subunit epsilon): biochemical pActivity 6.31
- MAP3K5 (mitogen-activated protein kinase kinase kinase 5): biochemical pActivity 6.74
- PRKCZ (protein kinase C zeta): biochemical pActivity 7.35
- ADCK1 (aarF domain containing kinase 1): biochemical pActivity 5.21
- PHKA2 (phosphorylase kinase regulatory subunit alpha 2): biochemical pActivity 8.77
- ULK3 (unc-51 like kinase 3): biochemical pActivity 6.97
- TP53RK (TP53 regulating kinase): biochemical pActivity 5.42
- AAK1 (AP2 associated kinase 1): biochemical pActivity 8.3
- MAP4K3 (mitogen-activated protein kinase kinase kinase kinase 3): biochemical pActivity 5.62
- CDK3 (cyclin dependent kinase 3): biochemical pActivity 7.5
- RET (ret proto-oncogene): biochemical pActivity 6.17
- ERN2 (endoplasmic reticulum to nucleus signaling 2): biochemical pActivity 6.04
- PRKCG (protein kinase C gamma): biochemical pActivity 7.35
- TTK (TTK protein kinase): biochemical pActivity 7.52
- MARK2 (microtubule affinity regulating kinase 2): biochemical pActivity 6.15
- AURKA (aurora kinase A): biochemical pActivity 7.7
- CAMKK2 (calcium/calmodulin dependent protein kinase kinase 2): biochemical pActivity 5.64
- CLK4 (CDC like kinase 4): biochemical pActivity 7.82
- CDK4 (cyclin dependent kinase 4): biochemical pActivity 7.85
- MAP3K11 (mitogen-activated protein kinase kinase kinase 11): biochemical pActivity 7.27; cellular pActivity 8.3
- MAPK9 (mitogen-activated protein kinase 9): biochemical pActivity 6.01
- MAP2K2 (mitogen-activated protein kinase kinase 2): biochemical pActivity 6.32
- CDK2 (cyclin dependent kinase 2): biochemical pActivity 7.0
- ACVR1B (activin A receptor type 1B): biochemical pActivity 4.82
- BMP2K (BMP2 inducible kinase): biochemical pActivity 7.05
- MAPK8 (mitogen-activated protein kinase 8): biochemical pActivity 6.26
- CDK6 (cyclin dependent kinase 6): biochemical pActivity 6.4
- GAK (cyclin G associated kinase): biochemical pActivity 5.9
- CDK5 (cyclin dependent kinase 5): biochemical pActivity 6.04
- PHKG1 (phosphorylase kinase catalytic subunit gamma 1): biochemical pActivity 8.77
- NEK7 (NIMA related kinase 7): biochemical pActivity 8.52
- RPS6KA5 (ribosomal protein S6 kinase A5): biochemical pActivity 4.83
- TGFBR1 (transforming growth factor beta receptor 1): biochemical pActivity 5.66
- PRKCH (protein kinase C eta): biochemical pActivity 7.35
- PAK4 (p21 (RAC1) activated kinase 4): biochemical pActivity 6.46
- STK3 (serine/threonine kinase 3): biochemical pActivity 7.37
- IRAK3 (interleukin 1 receptor associated kinase 3): biochemical pActivity 6.59
- PRKAG2 (protein kinase AMP-activated non-catalytic subunit gamma 2): biochemical pActivity 6.06
- STK38L (serine/threonine kinase 38 like): biochemical pActivity 5.67
- CHEK1 (checkpoint kinase 1): biochemical pActivity 6.91
- MERTK (MER proto-oncogene, tyrosine kinase): biochemical pActivity 7.39
- MAP4K4 (mitogen-activated protein kinase kinase kinase kinase 4): biochemical pActivity 7.72
- PRKAG1 (protein kinase AMP-activated non-catalytic subunit gamma 1): biochemical pActivity 6.45
- BTK (Bruton tyrosine kinase): biochemical pActivity 5.8
- PRKCQ (protein kinase C theta): biochemical pActivity 7.35
- RIPK2 (receptor interacting serine/threonine kinase 2): biochemical pActivity 6.28
- MAP3K2 (mitogen-activated protein kinase kinase kinase 2): biochemical pActivity 5.38
- PLK4 (polo like kinase 4): biochemical pActivity 7.14
- DYRK1A (dual specificity tyrosine phosphorylation regulated kinase 1A): biochemical pActivity 5.31
- LMTK3 (lemur tail kinase 3): cellular pActivity 7.1

Compound: K-252A
